# Tremor

Organism: Homo sapiens
Source: Enrichr library GeDiPNet 2023
Set type: genes associated with a disease
Resource: http://gedipnet.bicnirrh.res.in/

Genes (12):
LINGO1 STK32B TENM4 MIR3681HG GABRA1 GSTP1 SLC1A2 DNAJC13 FUS SPCS3 CTNNA3 LRRTM3
